Phenotype: abnormal milk calcium level
Species: Mus musculus
Database: Mouse Genome Informatics, Mammalian Phenotype annotations of single-gene genotypes
Description: any anomaly in the concentration in the milk of calcium
Identifier: MP:0020880
Parent terms: is a abnormal milk mineral level; is a abnormal calcium level

Genes whose perturbation gives this phenotype (1):
- Csn1s1 (casein alpha s1): Csn1s1<tm1Afk>/Csn1s1<tm1Afk> PMID:21789179
